iModulon: Singlet-5 iModulon
Species: Pseudomonas aeruginosa PAO1
Database: iModulonDB, dataset precise411
Category: Singlet
Method: independent component analysis of an RNA expression compendium
Expression variance explained: 0.09%

Member genes:
- PA0135: hypothetical protein
